Organism: Danio rerio
Source: FishEnrichr library GO Biological Process GeneRIF Predicted zscore
Set type: genes predicted for the term from their co-expression with genes already linked to it

Genes (77):
- amotl2a (angiomotin like 2a)
- apela (apelin receptor early endogenous ligand)
- arf1 (ARF GTPase 1)
- asb11 (ankyrin repeat and SOCS box containing 11)
- brd2a (bromodomain containing 2a)
- ccnd1 (cyclin D1)
- cdc25b (cell division cycle 25B)
- crabp2b (cellular retinoic acid binding protein 2, b)
- cxcr4a (C-X-C motif chemokine receptor 4a)
- ddx27 (DEAD-box helicase 27)
- ddx39ab (DExD-box helicase 39Ab)
- dkc1 (dyskerin pseudouridine synthase 1)
- dvl2 (dishevelled segment polarity protein 2)
- ehd1b (EH domain containing 1b)
- eif4ebp3l (eukaryotic translation initiation factor 4E binding protein 3, like)
- elavl1a (ELAV like RNA binding protein 1a)
- esco2 (establishment of sister chromatid cohesion N-acetyltransferase 2)
- ezh2 (enhancer of zeste 2 polycomb repressive complex 2 subunit)
- fbl (fibrillarin rRNA 2'-O-methyltransferase)
- foxc1b (forkhead box C1b)
- foxh1 (forkhead box H1)
- foxi1 (forkhead box i1)
- gata5 (GATA binding protein 5)
- gata6 (GATA binding protein 6)
- gpc4 (glypican 4)
- gspt1l (G1 to S phase transition 1, like)
- hcfc1a (host cell factor C1a)
- hdac1 (histone deacetylase 1)
- her1 (hairy-related 1)
- her7 (hairy and enhancer of split related-7)
- id1 (inhibitor of DNA binding 1, HLH protein)
- itga5 (integrin subunit alpha 5)
- jdp2b (Jun dimerization protein 2b)
- kri1 (KRI1 homolog)
- krt8 (keratin 8)
- lamb1a (laminin subunit beta 1a)
- lbr (lamin B receptor)
- mapk14a (mitogen-activated protein kinase 14a)
- msna (moesin a)
- mych (myelocytomatosis oncogene homolog)
- ncaph (non-SMC condensin I complex, subunit H)
- nipblb (NIPBL cohesin loading factor b)
- nolc1 (nucleolar and coiled-body phosphoprotein 1)
- nucleolin (nucleolin multifunctional protein)
- pard6gb (par-6 family cell polarity regulator gamma b)
- pcna (proliferating cell nuclear antigen)
- pip5k1aa (phosphatidylinositol-4-phosphate 5-kinase, type I, alpha, a)
- plrg1 (pleiotropic regulator 1)
- pou5f3 (POU domain, class 5, transcription factor 3)
- prim1 (DNA primase subunit 1)
- ptbp1a (polypyrimidine tract binding protein 1a)
- rac1a (Rac family small GTPase 1a)
- ror2 (receptor tyrosine kinase-like orphan receptor 2)
- sae1 (SUMO1 activating enzyme subunit 1)
- sfrp1a (secreted frizzled-related protein 1a)
- slc16a1b (solute carrier family 16 member 1b)
- slc43a1a (solute carrier family 43 member 1a)
- smo (smoothened, frizzled class receptor)
- snai1a (snail family zinc finger 1a)
- snu13b (SNU13 homolog, small nuclear ribonucleoprotein b (U4/U6.U5))
- sox19a (SRY-box transcription factor 19a)
- sox3 (SRY-box transcription factor 3)
- sp5l (Sp5 transcription factor-like)
- spry4 (sprouty homolog 4 (Drosophila))
- ssrp1a (structure specific recognition protein 1a)
- stm (starmaker)
- tbx16 (T-box transcription factor 16)
- tdgf1 (teratocarcinoma-derived growth factor 1)
- tor1 (torsin family 1)
- ttk (ttk protein kinase)
- vangl2 (VANGL planar cell polarity protein 2)
- vgll4l (vestigial like 4 like)
- vox (ventral homeobox)
- vrtn (vertebrae development associated)
- wls (Wnt ligand secretion mediator)
- yap1 (Yes1 associated transcriptional regulator)
- ybx1 (Y box binding protein 1)

Gene set: pronephric glomerulus morphogenesis (GO:0035775)
